Organism: Homo sapiens
Source: Human Reference Atlas ASCT+B tables
Organ: allen brain
References: Siletti, Kimberly et al. 2022. "Transcriptomic diversity of cell types across the adult human brain." bioRxiv. https://doi.org/10.1101/2022.10.12.511898; https://doi.org/10.1101/2022.10.12.511898

Gene markers (2):
- FAM163A (family with sequence similarity 163 member A)
- LINC01036 (long independently transcribed non-coding RNA 1036)

Cell type: Thex_457, allen brain
Located in: thalamus
